Organism: Homo sapiens
Source: miEAA, NPInter precursor

microRNAs (6):
- hsa-mir-148b
- hsa-mir-148a
- hsa-mir-181d
- hsa-mir-6807
- hsa-mir-24-1
- hsa-mir-181c

microRNA set: SLC25A32
